Organism: Xenopus tropicalis
Source: Alliance of Genome Resources disease annotations
Evidence codes: IEA electronic annotation

Associated genes (1):
- rpl18 (ribosomal protein L18): implicated via orthology, IEA based on RPL18 (Hsa)

Disease: Diamond-Blackfan anemia 18
A Diamond-Blackfan anemia that has material basis in heterozygous mutation in the RPL18 gene on chromosome 19q13.33.
Identifier: DOID:0111896
Synonyms: DBA18; RPL18-RELATED CONDITION; RPL18-related Diamond-Blackfan anemia
Parent terms: is a autosomal dominant disease; is a Diamond-Blackfan anemia
